Organism: Homo sapiens
Source: Enrichr library DisGeNET
Set type: genes associated with a disease
Resource: https://www.disgenet.org

Genes (9):
ARHGEF7, ASCC1, CD40, DAO, DAOA, FGF9, NFKB1, RTN4R, SNCA

Set: Prodromal Symptoms
